Gene set: ubiquitin-ubiquitin ligase activity
Species: Homo sapiens
Database: Harmonizome dataset GO Molecular Function Annotations 2025
Description: Isoenergetic transfer of ubiquitin from one protein to an existing ubiquitin chain via the reaction X-ubiquitin + Y-ubiquitin -> Y-ubiquitin-ubiquitin + X, where both the X-ubiquitin and Y-ubiquitin-ubiquitin linkages are thioester bonds between the C-terminal glycine of ubiquitin and a sulfhydryl side group of a cysteine residue. (Gene Ontology, GO_0034450)
Link: http://amigo.geneontology.org/amigo/term/GO:0034450
Set type: molecular function
Association: gene-molecular function associations from curated gene annotations
Measurement: association by literature curation

Genes (16):
- AMFR (autocrine motility factor receptor)
- ANAPC11 (anaphase promoting complex subunit 11)
- HUWE1 (HECT, UBA and WWE domain containing E3 ubiquitin protein ligase 1)
- ITCH (itchy E3 ubiquitin protein ligase)
- PELI1 (pellino E3 ubiquitin protein ligase 1)
- PELI2 (pellino E3 ubiquitin protein ligase family member 2)
- PPIL2 (peptidylprolyl isomerase like 2)
- PRPF19 (pre-mRNA processing factor 19)
- RBX1 (ring-box 1)
- STUB1 (STIP1 homology and U-box containing protein 1)
- TRAF6 (TNF receptor associated factor 6)
- UBE2K (ubiquitin conjugating enzyme E2 K)
- UBE4A (ubiquitination factor E4A)
- UBE4B (ubiquitination factor E4B)
- UBOX5 (U-box domain containing 5)
- UBR5 (ubiquitin protein ligase E3 component n-recognin 5)
